GO term: N-methyltransferase activity
Species: Escherichia coli K-12
Database: Gene Ontology annotations
Description: Catalysis of the transfer of a methyl group to the nitrogen atom of an acceptor molecule.
Identifier: GO:0008170
Parent terms: is a methyltransferase activity
Child terms with annotated genes: rRNA (adenine-N6,N6-)-dimethyltransferase activity (1); rRNA (adenine-N6-)-methyltransferase activity (2); rRNA (guanine-N1-)-methyltransferase activity (1); rRNA (guanine-N2-)-methyltransferase activity (5); lysine N-methyltransferase activity (1); protein-glutamine N-methyltransferase activity (2); rRNA (uridine-N3-)-methyltransferase activity (1); rRNA (guanine-N7-)-methyltransferase activity (2); rRNA (cytosine-N4-)-methyltransferase activity (1); tRNA(Val) (adenine(37)-N6)-methyltransferase activity (1)
Aspect: molecular function
Evidence codes: IBA biological aspect of ancestor; IEA electronic annotation; IMP mutant phenotype

Genes annotated directly (2):
- yhdJ (DNA adenine methyltransferase): enables, IEA
- hsdM (type I restriction enzyme EcoKI methylase subunit): enables, IMP PMID:8070417; IEA; IBA

Further genes annotated to more specific terms (16):
rlmF, rlmG, rlmJ, rsmH, prmB, prmC, prmA, rsmC, rsmG, yfiC, rsmE, rlmL, rsmJ, rsmD, rlmA, rsmA
